# Biliary Calculi

Organism: Homo sapiens
Source: Harmonizome dataset DisGeNET Gene-Phenotype Associations
Set type: phenotype
Association: gene-phenotype associations curated from genetic association studies
Measurement: genetic association by data aggregation from genome-wide association and other genetic association studies

Genes (47):
- ABCB4 (ATP binding cassette subfamily B member 4)
- ABCG5 (ATP binding cassette subfamily G member 5)
- ABCG8 (ATP binding cassette subfamily G member 8)
- ADRB3 (adrenoceptor beta 3)
- ANPEP (alanyl aminopeptidase, membrane)
- APOA1 (apolipoprotein A1)
- APOB (apolipoprotein B)
- APOC1 (apolipoprotein C1)
- ATP8B1 (ATPase phospholipid transporting 8B1)
- CCK (cholecystokinin)
- CYP7A1 (cytochrome P450 family 7 subfamily A member 1)
- EGFR (epidermal growth factor receptor)
- FADS1 (fatty acid desaturase 1)
- FADS2 (fatty acid desaturase 2)
- FUT2 (fucosyltransferase 2 (H blood group))
- GCKR (glucokinase regulator)
- GNAS (GNAS complex locus)
- HMGCR (3-hydroxy-3-methylglutaryl-CoA reductase)
- HNF1A (HNF1 homeobox A)
- HNF1B (HNF1 homeobox B)
- HNF4A (hepatocyte nuclear factor 4 alpha)
- IL1B (interleukin 1 beta)
- IL1RN (interleukin 1 receptor antagonist)
- JMJD1C (jumonji domain containing 1C)
- KDELR3 (KDEL endoplasmic reticulum protein retention receptor 3)
- LEP (leptin)
- LRBA (LPS responsive beige-like anchor protein)
- LRPAP1 (LDL receptor related protein associated protein 1)
- MARCHF8 (membrane associated ring-CH-type finger 8)
- MLLT10 (MLLT10 histone lysine methyltransferase DOT1L cofactor)
- MUC5AC (mucin 5AC, oligomeric mucus/gel-forming)
- PNKD (PNKD metallo-beta-lactamase domain containing)
- SCARB1 (scavenger receptor class B member 1)
- SERPINA1 (serpin family A member 1)
- SLC10A2 (solute carrier family 10 member 2)
- SULT2A1 (sulfotransferase family 2A member 1)
- TM4SF4 (transmembrane 4 L six family member 4)
- TMBIM1 (transmembrane BAX inhibitor motif containing 1)
- TNF (tumor necrosis factor)
- TRAF3 (TNF receptor associated factor 3)
- TTC39B (tetratricopeptide repeat domain 39B)
- UGT1A1 (UDP glucuronosyltransferase family 1 member A1)
- UGT1A10 (UDP glucuronosyltransferase family 1 member A10)
- UGT1A6 (UDP glucuronosyltransferase family 1 member A6)
- UGT1A7 (UDP glucuronosyltransferase family 1 member A7)
- UGT1A8 (UDP glucuronosyltransferase family 1 member A8)
- UGT1A9 (UDP glucuronosyltransferase family 1 member A9)

Link: https://www.disgenet.org/browser/0/1/0/C0242216
